# Ohtahara syndrome(DOID:0050709)

Organism: Caenorhabditis elegans
Source: WormEnrichr library Human Diseases from WormBase 2018
Set type: genes linked to a human disease

Genes (10):
F54B3.1, unc-18, slc-25A18.1, slo-2, slc-25A18.2, goa-1, kqt-1, uncp-18, spc-1, F21D5.5
